# perisynaptic extracellular matrix

Organism: Homo sapiens
Source: Gene Ontology annotations
Aspect: cellular component
Evidence codes: IBA biological aspect of ancestor; IEA electronic annotation

The portion of the extracellular matrix that lies within the perisynaptic space.

Genes annotated directly (2):
- ACAN (aggrecan): is active in, IEA
- TNC (tenascin C): is active in, IBA; IEA

Further genes annotated to more specific terms (8):
- HAPLN2 (hyaluronan and proteoglycan link protein 2)
- NCAN (neurocan)
- VCAN (versican)
- HAPLN3 (hyaluronan and proteoglycan link protein 3)
- HAPLN1 (hyaluronan and proteoglycan link protein 1)
- HAPLN4 (hyaluronan and proteoglycan link protein 4)
- TNR (tenascin R)
- BCAN (brevican)

Identifier: GO:0098966
Synonyms: extrasynaptic extracellular matrix; perisynaptic ECM
Parent terms: is a synapse-associated extracellular matrix
Child terms with annotated genes: perineuronal net (9)
